# diluted coat color

Organism: Mus musculus (genes given as human orthologs)
Source: Harmonizome dataset MPO Gene-Phenotype Associations
Set type: phenotype
Association: gene-phenotype associations from phenotyping studies of knockout mice
Measurement: association by various assays depending on phenotype

a coat color that appears lighter in intensity or paler than normal (Mammalian Phenotype Ontology, MP_0000371)

Genes (56):
AP3B1, AP3D1, ARCN1, ATP7A, ATP7B, BCL2, BLOC1S3, BLOC1S4, BLOC1S5, BLOC1S6, CORIN, DCT, DOCK7, DTNBP1, EED, FIG4, FZD4, GGT1, HPS1, HPS3, HPS4, HPS5, HPS6, KIT, KITLG,
KRT4, LYST, MCOLN3, MITF, MKLN1, MLANA, MLPH, MYO5A, OCA2, PAH, PAX3, PMEL, POMC, PTS, RAB27A, RAB38, RABGGTA, RXRA, SEA, SLC45A2, SLC7A11, SNAI2, SOX2, SPAG9, SRC,
SZT2, TYR, TYRP1, VAC14, VPS33A, ZEB1

Link: http://www.informatics.jax.org/searches/Phat.cgi?id=MP:0000371
